Disease: THOC6-related developmental delay-microcephaly-facial dysmorphism syndrome
Species: Homo sapiens
Database: Orphanet rare diseases and associated genes
Description: A rare, autosomal recessive, syndromic intellectual disability disorder characterized by global development delay, mild microcephaly, mild to severe intellectual disability and non-specific facial dysmorphism in association with variable multiple congenital anomalies including congenital heart defects, dental anomalies, cryptorchidism, renal and cerebral malformations. Short stature is frequent.
Identifier: ORPHA:363444
Parent terms: is a Multiple congenital anomalies/dysmorphic syndrome-intellectual disability; is a Genetic multiple congenital anomalies/dysmorphic syndrome-intellectual disability

Associated genes (1):
- THOC6 (THO complex subunit 6): disease-causing germline mutation(s) (loss of function), PMID:23621916
